Transcription factor: HOXD4 (homeobox D4)
Species: Homo sapiens
Database: ChEA3 tissue library, fibroblast
Content: genes co-expressed with the factor in samples of this tissue

Co-expressed genes (300):
AC009336.19 HOXC4 NRN1 ADAMTSL1 HOXC6 EN1 HOXC8 TENM2 HOXD8 HOXC5 IRX1 ADCY7 HOXD3 C11orf87 TAFA5 FOXD1 RAD23B RCN3 EHBP1L1 CTSZ KCNK2 METRNL FN1 ISLR FGFRL1
ATP8B2 FUCA1P1 IRX5 CERCAM RAB35 CYTH3 HTRA1 TMEM250 RXRA PLPP3 SETD7 NDST1 BMPER MXRA7 COL6A1 TMEM119 FYN LAMB2 SLIT3 ITGBL1 NUCB1 RP11-834C11.12 ERF PLEKHG4 GNA11
LAMP1 IRX2 MAST2 DVL1 HSPB7 LZTR1 LOX DLST PPP1R9B BLTP2 EMILIN2 CCDC80 CLSTN1 COL6A2 XG MYO1D CALM3 MAP3K3 IGFBP3 SGCD NDNF FBN1 TENM3 SORCS2 SPAG9
COL8A1 ZBTB7B JDP2 ESYT2 ATP10A CNOT12 NFE2L1 PIEZO1 GREM2 TTC7A WIZ GNAS ARHGAP35 SLC38A10 SH3BP5L UBTF FKBP8 TESK1 RAB11FIP3 ITGA11 HHIPL1 MLLT1 CDC42BPB CIZ1 EMP1
NFIX CTDSP1 CDK16 VASN NELFB ZBTB22 FLNB UBE3C TRAM2 CEP170B AC138969.4 TBC1D9B RAB11FIP5 PKD1 MAZ FBLN2 B4GALT2 C15orf62 CD99L2 RFLNA KIF7 LTBP2 MRC2 TXNDC5 ATXN7L3
MPRIP ADAM15 AC073621.2 WDR82 UPF1 TAOK2 LOXL1 SERTAD2 MGAT4B ERGIC1 FZR1 PRKCSH INPPL1 UBL3 SENP3 AP2A1 DENND5A ZBTB47 AP2A2 TMEM240 PICALM COL1A2 IL20RB FKBP10 PARP10
MAP7D1 POFUT2 U2AF2 CIC TNRC18 DIRAS1 LMF2 AKT1 EIF4G1 SNRNP70 GREM1 EML3 UBXN6 TGFB1 RP11-958N24.1 GIPC1 LRP3 USF2 EXOC7 DPY19L1 ANAPC2 ABCA2 WDTC1 PLXNA1 HIRA
WIPF1 SCAF1 ZSWIM8 WDR81 RPS6KA4 GNB1 RP11-1212A22.1 RIC8A NOMO1 ZNF598 SBF1 ADD1 CICP14 ITGB5 NPIPA1 HSPG2 TEF MYO1E PI4KA CSNK1G2 ZNF664 PLEKHM2 NEURL4 FAM120A BTBD2
TLN2 PAM CPXM2 RHOBTB2 SLC2A4RG TSC22D4 ZNF777 CMTR1 FSTL1 GLYR1 ZNF653 COPZ2 SDF4 ZIC4 GDI1 NKX2-6 INO80E RFNG ZBTB4 COL5A1 ADAM12 PITPNM1 APH1A TMEM259 SLC66A2
KDM5C ST6GALNAC6 NUMA1 COL8A2 BACE1 SAMD1 MINK1 FLRT2 TFE3 GABRE MAP3K6 KMT5A MBTPS1 DNAJB2 OPLAH KLF16 NEK7 PRKACA MTCL1 FAM20B PPP1R18 COL12A1 ABR PACS1 CHPF
KCTD17 PIP4K2B CD68 SLC4A2 GTF2H4 C21orf140 FLII ATP11B EPS8L2 MOGS CD151 CHST3 TBC1D10B AHNAK2 ACADVL UBA1 FBRS SMTN RABGAP1 TRAF7 TYK2 VSTM4 DOK1 PKD1P1 GANAB
ZMIZ2 FAM168A FAM219A PACSIN2 NAGLU HNRNPUL2-BSCL2 RALGDS CGB7 FKBP9 RAB5C NR1D2 MIB2 CNTN3 RP11-350J20.9 RNH1 TRIP6 GNAI2 ABHD17A PPP1R12C SCRIB EXT2 ARAP1 SRC GRK2 PEX5
